Organism: Canis lupus familiaris
Source: Gene Ontology annotations
Aspect: biological process
Evidence codes: IEA electronic annotation

Genes annotated directly (1):
- ZC3H10 (zinc finger CCCH-type containing 10): involved in, IEA

Further genes annotated to more specific terms (2):
BCDIN3D, STAT3

GO term: negative regulation of miRNA processing
Any process that stops, prevents or reduces the frequency, rate or extent of microRNA processing.
Identifier: GO:1903799
Synonyms: down regulation of gene silencing by miRNA, production of miRNAs; down regulation of microRNA-mediated gene silencing, production of microRNAs; down regulation of miRNA processing; down regulation of miRNA-mediated gene silencing, production of miRNAs; down regulation of production of microRNAs involved in gene silencing by microRNA; down regulation of production of miRNAs involved in gene silencing by miRNA
Parent terms: is a negative regulation of gene expression; is a negative regulation of miRNA-mediated gene silencing; is a regulation of miRNA processing
Regulates: negatively regulates miRNA processing
Child terms with annotated genes: negative regulation of pre-miRNA processing (1); negative regulation of primary miRNA processing (1)
